cfa-miR-514
Canis lupus familiaris, miRDB v6.0

Method: targets predicted by MirTarget, scored from 50 to 100; a score above 80 is most likely real

Predicted targets, score 80 to 90 (16):
- RIT2 (Ras like without CAAX 2)
- CAPG (capping actin protein, gelsolin like)
- YWHAH (tyrosine 3-monooxygenase/tryptophan 5-monooxygenase activation protein eta)
- LRRC4C (leucine rich repeat containing 4C)
- SEC31A (SEC31 homolog A, COPII coat complex component)
- EZR (ezrin)
- NUDT4 (nudix hydrolase 4)
- RNF111 (ring finger protein 111)
- GPR37 (G protein-coupled receptor 37)
- VKORC1L1 (vitamin K epoxide reductase complex subunit 1 like 1)
- TCEAL1 (transcription elongation factor A like 1)
- ZBTB33 (zinc finger and BTB domain containing 33)
- MC5R (melanocortin 5 receptor)
- RNASEL (ribonuclease L)
- GOT2 (glutamic-oxaloacetic transaminase 2)
- CARF (calcium responsive transcription factor)

Predicted targets, score 90 to 100 (7):
C8A, FBXW7, GTPBP8, LOC482454, MEP1A, PLCXD3, SCMH1

Transcript models since retired from RefSeq, score 80 or more (59):
XM_003435418 XM_005618779 XM_005619424 XM_005619425 XM_005622967 XM_005628862 XM_005629339 XM_005631099 XM_005631100 XM_005631101 XM_005634136 XM_005635696 XM_005638460 XM_005638462 XM_005638463 XM_005638464 XM_005638465 XM_005640596 XM_005640597 XM_005641761 XM_005642328 XM_005642329 XM_014110584 XM_014110995 XM_014110996
XM_014110997 XM_014110998 XM_014110999 XM_014111000 XM_014111001 XM_014111002 XM_014111013 XM_014111961 XM_014111962 XM_014112718 XM_014112719 XM_014112721 XM_014112722 XM_014113042 XM_014113165 XM_014115445 XM_014118224 XM_014119451 XM_014119452 XM_014119453 XM_014119454 XM_014119455 XM_014119457 XM_014119459 XM_014120100
XM_014121147 XM_014121148 XM_014121149 XM_535498 XM_544974 XM_547295 XM_848173 XM_856020 XM_856052
